congenital stationary night blindness 2A
Rattus norvegicus, Alliance of Genome Resources disease annotations

A congenital stationary night blindness that has material basis in mutation in the CACNA1F gene on chromosome Xp11.23.

Identifier: DOID:0110871
Synonyms: congenital stationary night blindness 2A, X-linked; congenital stationary night blindness, type 2; congenital stationary night blindness type 2A; CSNB2; CSNB2A; CSNB, incomplete, X-linked
Parent terms: is a congenital stationary night blindness; is a X-linked recessive disease
Evidence codes: IEA electronic annotation

Associated genes (1):
- Cacna1f (calcium voltage-gated channel subunit alpha1 F): implicated via orthology, IEA based on CACNA1F (Hsa), Cacna1f (Mmu)
